# Tead1 (TEA domain family member 1) (part 2 of 3)

Organism: Mus musculus
Source: TFLink, small- and large-scale evidence

Targets, continued:
Gm49948, Gm5089, Gm5148, Gm5444, Gm5447, Gm5468, Gm5475, Gm5617, Gm6658, Gm7008, Gm8206, Gm826, Gm8439, Gm973, Gm9945, Gm9949, Gm9955, Gm9958, Gmds, Gmeb2, Gmfb, Gmfg, Gmip, Gmnn, Gmppa,
Gmpr, Gmpr2, Gmps, Gna11, Gna12, Gna13, Gnai2, Gnai3, Gnas, Gnaz, Gnb1l, Gnb2, Gnb4, Gne, Gng12, Gng5, Gng7, Gng8, Gngt2, Gnl3, Gnpda1, Gnpnat1, Gnptab, Gnptg, Golga1,
Golga5, Golga7, Golgb1, Golim4, Golm1, Golph3, Golph3l, Golt1b, Gopc, Gorab, Gorasp1, Gorasp2, Gosr2, Got1, Got2, Gpalpp1, Gpam, Gpank1, Gpat3, Gpat4, Gpatch2, Gpatch4, Gpatch8, Gpbp1l1, Gpc2,
Gpcpd1, Gpd1l, Gpd2, Gphr, Gpkow, Gpn1, Gpn2, Gpn3, Gpnmb, Gpr107, Gpr108, Gpr12, Gpr135, Gpr137, Gpr137c, Gpr141, Gpr146, Gpr149, Gpr157, Gpr15lg, Gpr161, Gpr162, Gpr18, Gpr19, Gpr34,
Gpr35, Gpr4, Gpr45, Gpr84, Gprasp1, Gprc5a, Gprc5c, Gprin1, Gps1, Gps2, Gpsm1, Gpsm2, Gpsm3, Gpx4, Gpx8, Gramd1a, Gramd1c, Gramd2a, Gramd4, Grb2, Grb7, Greb1l, Grem1, Grep1, Grhl1,
Grhl2, Grhl3, Grhpr, Gria2, Grid2ip, Grifin, Grik2, Grik4, Grik5, Grin2a, Grina, Grip1, Grk2, Grk4, Grk5, Grk6, Grm3, Grm6, Grm8, Grn, Grpel1, Grsf1, Grtp1, Grwd1, Gsap,
Gscdt, Gsdma2, Gsdmd, Gsdme, Gse1, Gsg1, Gsg1l, Gsk3a, Gskip, Gsn, Gspt1, Gss, Gstm1, Gstm2, Gstm6, Gstm7, Gsto1, Gstt1, Gstt3, Gtf2a1, Gtf2e1, Gtf2f1, Gtf2f2, Gtf2h1, Gtf2h3,
Gtf2h4, Gtf2i, Gtf2ird1, Gtf3a, Gtf3c2, Gtf3c4, Gtf3c6, Gtpbp1, Gtpbp10, Gtpbp2, Gtpbp3, Gtpbp4, Gtpbp6, Gtse1, Gtsf1, Gucd1, Guf1, Guk1, Gulp1, Gxylt1, Gyg1, Gys1, H13, H1f0, H1f10,
H1f3, H1f4, H2-DMb2, H2-K1, H2-Ob, H2-T10, H2-T13, H2-T22, H2ac11, H2ac13, H2ac15, H2ac18, H2ac20, H2ac21, H2ac22, H2ac23, H2ac4, H2ac6, H2ac7, H2ac8, H2aj, H2az1, H2az2, H2bc14, H2bc18,
H2bc21, H2bc27, H2bc3, H2bc4, H2bc7, H2bc9, H2bw2, H3-3a, H3c1, H3c2, H4c1, H60b, H6pd, Habp4, Hacd2, Hace1, Hacl1, Hacl2, Hadh, Hadha, Hadhb, Hagh, Haghl, Harbi1, Has3,
Haspin, Hat1, Haus2, Haus4, Haus6, Haus8, Hbp1, Hbs1l, Hcar2, Hcfc1, Hcfc1r1, Hck, Hcn1, Hcn3, Hcrtr1, Hdac1, Hdac11, Hdac5, Hdac6, Hdac7, Hddc2, Hddc3, Hdgf, Hdgfl2, Hdgfl3,
Hdhd5, Heatr1, Heatr3, Heatr6, Hectd1, Hectd2, Hectd3, Hectd4, Hecw2, Heg1, Helb, Hells, Helz, Helz2, Hemk1, Hepacam2, Herc3, Herc4, Herc6, Herpud1, Herpud2, Hes1, Hes6, Hexb, Hexim1,
Hexim2, Hey2, Heyl, Hfe, Hfm1, Hgh1, Hhat, Hibadh, Hibch, Hic1, Hid1, Hif1a, Higd1a, Hikeshi, Hilpda, Hinfp, Hint2, Hip1, Hip1r, Hipk2, Hipk3, Hipk4, Hira, Hist1h2ap, Hivep2,
Hivep3, Hjurp, Hk2, Hlf, Hltf, Hlx, Hmbox1, Hmcn1, Hmcn2, Hmg20a, Hmg20b, Hmga1, Hmga2, Hmgb1, Hmgb2, Hmgcll1, Hmgcr, Hmgcs1, Hmgcs2, Hmgn2, Hmgn3, Hmgxb3, Hmmr, Hmox1, Hmox2,
Hmx2, Hmx3, Hnf1b, Hnrnpa1, Hnrnpa2b1, Hnrnpa3, Hnrnpab, Hnrnpc, Hnrnpd, Hnrnpdl, Hnrnpf, Hnrnpk, Hnrnpl, Hnrnpu, Hnrnpul2, Hoatz, Homer1, Homer3, Hook1, Hook2, Hook3, Hoxa1, Hoxa3, Hoxa7, Hoxa9,
Hoxb6, Hoxb7, Hoxc12, Hoxc5, Hoxc8, Hoxd10, Hoxd8, Hp1bp3, Hpca, Hpcal1, Hpdl, Hpf1, Hprt1, Hps1, Hps3, Hps4, Hps5, Hps6, Hras, Hrct1, Hrh1, Hrh3, Hrob, Hs1bp3, Hs2st1,
Hs3st1, Hs3st5, Hs6st1, Hsbp1, Hscb, Hsd11b1, Hsd11b2, Hsd17b10, Hsd17b12, Hsd17b7, Hsd17b8, Hsd3b7, Hsdl2, Hsf2, Hsf4, Hsp90aa1, Hsp90ab1, Hsp90b1, Hspa12b, Hspa13, Hspa14, Hspa1a, Hspa1b, Hspa1l, Hspa4,
Hspa8, Hspb1, Hspb2, Hspb8, Hspb9, Hspbap1, Hspbp1, Hspd1, Hspe1, Hsph1, Htatsf1, Htr1b, Htr1f, Htr5b, Htr7, Htra1, Htra2, Htra3, Hus1, Hvcn1, Hyal1, Hyal2, Hyal3, Hyal4, Hycc1,
Hyls1, Iars1, Iba57, Ica1, Icam2, Icam5, Ice2, Icmt, Id2, Id3, Id4, Idh1, Idh3b, Idh3g, Idi1, Ido2, Ier3, Iffo1, Iffo2, Ifi203, Ifi204, Ifi205, Ifi209, Ifi211, Ifi35,
Ifi44, Ifi47, Ifit1, Ifit1bl1, Ifit1bl2, Ifitm10, Ifitm2, Ifna4, Ifnb1, Ifngr1, Ifngr2, Ifnlr1, Ifrd1, Ifrd2, Ift122, Ift172, Ift20, Ift25, Ift27, Ift38, Ift46, Ift52, Ift54, Ift57, Ift70a1,
Ift74, Ift80, Ift81, Iftap, Igbp1, Igdcc4, Igf1, Igf1r, Igf2, Igf2bp1, Igf2bp2, Igf2r, Igfbp2, Igfbp4, Igflr1, Ighmbp2, Ighv11-2, Ighv14-3, Ighv14-4, Ighv4-1, Ighv8-12, Ighv8-2, Ighv8-6, Ighv8-9, Ighv9-4,
Igkc, Igkv1-35, Igkv15-103, Igkv2-112, Igkv3-1, Igkv3-10, Igkv4-51, Igkv4-55, Igkv4-57, Igkv4-59, Igkv4-61, Igkv4-62, Igkv4-63, Igkv4-71, Igkv4-72, Igkv4-79, Igkv4-80, Igkv4-81, Igkv4-86, Igkv9-123, Igsf11, Igsf23, Igsf3, Igsf5, Igsf9,
Igtp, Iigp1c, Ikbip, Ikzf2, Ikzf3, Ikzf4, Il10rb, Il16, Il17re, Il18rap, Il1f10, Il1r1, Il1r2, Il1rap, Il1rapl1, Il1rn, Il20ra, Il20rb, Il21r, Il22ra2, Il23a, Il33, Il3ra, Il4i1, Il6,
Il6ra, Il6st, Il7r, Ildr2, Ilk, Ilkap, Ilrun, Immp1l, Immp2l, Immt, Imp3, Impdh1, Inca1, Incenp, Inf2, Ing1, Ing2, Ing3, Ing4, Ing5, Inhca, Inka1, Inka2, Ino80, Ino80b,
Ino80d, Inpp1, Inpp4b, Inpp5a, Inpp5b, Inpp5e, Inpp5f, Inpp5k, Inppl1, Insc, Insig1, Insig2, Insl6, Insyn1, Insyn2a, Ints1, Ints11, Ints12, Ints13, Ints14, Ints3, Ints5, Ints8, Ints9, Intu,
Ip6k1, Ip6k2, Ipmk, Ipo11, Ipo13, Ipo4, Ipo5, Ipo8, Ipo9, Ippk, Iqank1, Iqcb1, Iqcc, Iqch, Iqgap1, Iqgap2, Iqsec1, Irag1, Irak1bp1, Irak2, Irak3, Irf1, Irf2, Irf2bp1, Irf2bp2,
Irf2bpl, Irf3, Irf5, Irf6, Irf7, Irf8, Irgm2, Irgq, Irs1, Irs2, Irx2, Irx4, Irx5, Irx6, Isg15, Isl1, Isl2, Isoc1, Ist1, Isy1, Itga1, Itga2b, Itga3, Itga4, Itga5,
Itga6, Itgad, Itgal, Itgav, Itgb1, Itgb1bp1, Itgb2, Itgb3, Itgb3bp, Itgb4, Itgb5, Itgb6, Itgb8, Itih4, Itih5, Itm2b, Itm2c, Itpa, Itpk1, Itpkb, Itpkc, Itpr1, Itpr3, Itprid2, Itprip,
Itpripl1, Itsn1, Ivns1abp, Iws1, Izumo1, Izumo1r, Izumo4, Jade1, Jade2, Jag2, Jak2, Jak3, Jakmip1, Jam2, Jaml, Jarid2, Jdp2, Jhy, Jkamp, Jmjd1c, Jmjd4, Jmjd6, Jmjd7, Jmjd8, Jmy,
Josd1, Josd2, Jpt2, Jun, Kalrn, Kank1, Kank2, Kank4, Kansl1, Kansl2, Kansl3, Kat14, Kat2a, Kat2b, Kat6a, Kat6b, Kat8, Katnal1, Katnb1, Katnbl1, Kazald1, Kazn, Kbtbd11, Kbtbd2, Kbtbd4,
Kbtbd7, Kbtbd8, Kcna2, Kcna3, Kcna4, Kcnab1, Kcnab2, Kcnab3, Kcnb2, Kcnc1, Kcng3, Kcnh2, Kcnh3, Kcnh4, Kcnip2, Kcnip4, Kcnj10, Kcnj15, Kcnj4, Kcnk12, Kcnk15, Kcnk2, Kcnk6, Kcnmb4, Kcnq3,
Kcns1, Kctd1, Kctd10, Kctd11, Kctd12b, Kctd13, Kctd14, Kctd15, Kctd17, Kctd18, Kctd19, Kctd2, Kctd20, Kctd21, Kctd5, Kdelr1, Kdelr2, Kdm1a, Kdm1b, Kdm2b, Kdm3a, Kdm4a, Kdm4b, Kdm4c, Kdm4d,
Kdm5a, Kdm5c, Kdm7a, Kdm8, Kdsr, Keap1, Khdc4, Khdrbs1, Khdrbs2, Khk, Khsrp, Kiaa0100, Kiaa0895, Kiaa1522, Kidins220, Kif13a, Kif13b, Kif14, Kif17, Kif1c, Kif20b, Kif21b, Kif22, Kif23, Kif26b,
Kif2a, Kif2c, Kif3b, Kif4, Kif5c, Kif6, Kif9, Kifc2, Kifc3, Kifc5b, Kin, Kirrel1, Kiss1r, Klc2, Klc4, Klf10, Klf11, Klf13, Klf16, Klf2, Klf3, Klf7, Klf9, Klhdc1, Klhdc10,
Klhdc2, Klhdc3, Klhdc4, Klhdc8b, Klhl11, Klhl12, Klhl17, Klhl18, Klhl2, Klhl20, Klhl24, Klhl26, Klhl28, Klhl3, Klhl38, Klhl6, Klhl8, Klhl9, Klk10, Klk1b16, Klk4, Klk5, Klra1, Klra5, Klrb1f,
Klrg2, Kmt2a, Kmt2b, Kmt2d, Kmt5a, Kmt5b, Kmt5c, Kncn, Knl1, Knstrn, Kntc1, Kplce, Kpna1, Kpna2, Kpna3, Kpna4, Kpnb1, Kprp, Kptn, Krabd3, Kras, Krcc1, Krit1, Krr1, Krt14,
Krt32, Krt42, Krt7, Krt80, Krtap1-5, Krtap19-9b, Krtap2-20, Krtap2-22, Krtcap3, Ksr1, Kti12, Ktn1, Kxd1, Kyat1, Kyat3, L1cam, L3hypdh, L3mbtl2, L3mbtl3, L3mbtl4, Lacc1, Lactb2, Lama3, Lamb2, Lamb3,
Lamc1, Lamc2, Lamp2, Lamtor1, Lamtor2, Lamtor3, Lamtor5, Lancl1, Lancl2, Lap3, Laptm5, Large1, Large2, Larp1b, Larp4, Larp4b, Larp7, Lars1, Las1l, Lasp1, Lat, Lats2, Lax1, Lbhd1, Lbx1,
Lca5, Lca5l, Lck, Lcmt1, Lcor, Lcorl, Lcp1, Ldaf1, Ldb1, Ldha, Ldlr, Ldlrad4, Lef1, Lefty1, Lefty2, Lemd1, Lemd2, Lemd3, Leng8, Leo1, Lepr, Leprot, Letm2, Letmd1, Lfng,
Lgals12, Lgals2, Lgals3, Lgals3bp, Lgals7, Lgals9, Lgi1, Lgi3, Lgr4, Lgr5, Lhfpl2, Lhfpl6, Lhfpl7, Lhx1, Lhx2, Lhx4, Lhx6, Lif, Lifr, Lig1, Lig4, Limch1, Limd1, Limd2, Limk1,
Limk2, Lims1, Lims2, Lin37, Lin52, Lin54, Lin9, Lingo1, Liph, Lipk, Lipm, Lipt1, Litaf, Lix1l, Llgl1, Llgl2, Llph, Lmbr1l, Lmbrd1, Lmcd1, Lmf2, Lmln, Lmna, Lmnb2, Lmo2,
Lmo4, Lmo7, Lmod1, Lmtk2, Lmtk3, Lnpep, Lnpk, Lnx1, Lnx2, Lonp2, Lonrf1, Lonrf2, Lonrf3, Lox, Loxl1, Loxl3, Loxl4, Lpar1, Lpar2, Lpar3, Lpar6, Lpcat1, Lpcat2, Lpcat3, Lpin1,
Lpin2, Lpin3, Lpl, Lpp, Lpxn, Lratd1, Lrba, Lrch1, Lrguk, Lrif1, Lrig1, Lrig2, Lrig3, Lrp12, Lrp4, Lrp5, Lrp6, Lrpap1, Lrpprc, Lrrc1, Lrrc10b, Lrrc14, Lrrc15, Lrrc23, Lrrc24,
Lrrc27, Lrrc28, Lrrc3, Lrrc36, Lrrc4, Lrrc41, Lrrc42, Lrrc45, Lrrc46, Lrrc56, Lrrc57, Lrrc58, Lrrc59, Lrrc61, Lrrc72, Lrrc75a, Lrrc8a, Lrrc8b, Lrrc8c, Lrrc8d, Lrrc9, Lrrd1, Lrrfip1, Lrrfip2, Lrrk1,
Lrrk2, Lrrn4cl, Lrtm2, Lsamp, Lsg1, Lsm11, Lsm12, Lsm14a, Lsm14b, Lsm2, Lsm3, Lsm5, Lsm8, Lsmem1, Lsp1, Lsr, Lss, Lst1, Lta, Ltbp1, Ltbp2, Ltbr, Ltk, Ltn1, LTO1,
Luc7l, Luc7l3, Luzp1, Ly6e, Ly6g6c, Ly6g6d, Ly6m, Ly9, Lyar, Lyl1, Lyn, Lypd1, Lypd6, Lypla1, Lyplal1, Lyrm1, Lyrm4, Lyrm7, Lyset, Lysmd1, Lysmd3, Lztr1, Lzts1, Lzts2, Lzts3,
M1ap, M6pr, Macf1, Maco1, Macroh2a1, Mad1l1, Mad2l1, Mad2l1bp, Madd, Maf, Mafa, Maff, Mafg, Mafk, Mageb3, Magi1, Magi2, Magi3, Magohb, Maip1, Mak16, Mal2, Mall, Malsu1, Mamdc4,
Maml1, Maml3, Man1a, Man1a2, Man1b1, Man2a1, Man2a2, Man2b1, Man2b2, Man2c1, Manbal, Manea, Maneal, Manf, Map1a, Map1lc3a, Map1lc3b, Map2, Map2k2, Map2k3, Map2k4, Map2k5, Map3k1, Map3k11, Map3k14,
Map3k20, Map3k3, Map3k5, Map3k7, Map3k7cl, Map3k8, Map4k2, Map4k3, Map4k4, Map4k5, Map6d1, Map7d1, Map9, Mapk1, Mapk14, Mapk1ip1, Mapk1ip1l, Mapk3, Mapk6, Mapk7, Mapk8, Mapk9, Mapkap1, Mapkapk5, Mapre1,
Mapre2, Mapre3, Mapt, Marchf2, Marchf4, Marchf5, Marchf6, Marchf7, Marchf8, Marcksl1, Marf1, Mark1, Mark2, Marveld3, Mas1, Maskbp3, Mast2, Mast3, Mastl, Mat2a, Mat2b, Matcap1, Matn3, Matr3, Mavs,
Max, Mbd2, Mbd3, Mbd4, Mbd6, Mbnl1, Mboat1, Mboat2, Mboat7, Mbp, Mbtd1, Mbtps1, Mbtps2, Mcam, Mcat, Mcc, Mccc2, Mcidas, Mcl1, Mcm10, Mcm2, Mcm3, Mcm4, Mcm6, Mcm7,
Mcmdc2, Mcph1, Mcpt8, Mcrip1, Mcrs1, Mctp1, Mcts1, Mcu, Mdc1, Mdfi, Mdfic, Mdga2, Mdm2, Mdm4, Mdn1, Me2, Mea1, Meaf6, Mecp2, Mecr, Med1, Med10, Med11, Med12, Med13,
Med13l, Med17, Med20, Med21, Med22, Med24, Med25, Med27, Med29, Med30, Med31, Med8, Med9, Mef2b, Mef2c, Mef2d, Megf9, Mei1, Meig1, Meiosin, Meis1, Meis2, Meis3, Melk, Memo1,
Men1, Mepce, Mertk, Mesd, Mesp2, Metap1, Metap1d, Metap2, Metrn, Metrnl, Mettl1, Mettl14, Mettl16, Mettl17, Mettl18, Mettl21a, Mettl23, Mettl25, Mettl25b, Mettl26, Mettl3, Mettl4, Mettl6, Mettl8, Mex3a,
Mex3b, Mfap1a, Mfap1b, Mfap3, Mff, Mfge8, Mfng, Mfsd11, Mfsd2a, Mfsd8, Mgat1, Mgat4a, Mgat4b, Mgat4d, Mgat4e, Mgat5, Mgll, Mgme1, Mgrn1, Mgst3, Mia, Mia2, Mia3, Mib1, Mical1,
Mical2, Micall1, Micall2, Micos10, Micos13, Micu1, Micu2, Mid1, Mid1ip1, Mideas, Midn, Mief1, Mief2, Mien1, Mier1, Mier2, Mif, Mif4gd, Miga1, Miga2, Miip, Mill1, Milr1, Mims1, Mims2,
Mindy1, Mindy2, Mink1, Mipep, Mipol1, Mis18a, Mitd1, Mki67, Mkln1, Mknk1, Mknk2, Mkrn1, Mks1, Mlana, Mlec, Mlf1, Mlh1, Mlh3, Mllt10, Mllt11, Mllt3, Mllt6, Mlst8, Mlx, Mlxip,
Mlxipl, Mmaa, Mmachc, Mmadhc, Mmd, Mme, Mmgt1, Mmgt2, Mmp13, Mmp14, Mmp19, Mmp23, Mmp28, Mms19, Mms22l, Mn1, Mnd1, Mndal, Mnmip1, Mns1, Mnt, Moap1, Mob1a, Mob2, Mob3a,
Mob3c, Mocs1, Mocs3, Mogat1, Mogs, Mon1b, Mon2, Morc3, Morc4, Morf4l1, Morn1, Morn2, Morn3, Morn5, Mosmo, Mospd3, Mov10, Mpc1, Mpc2, Mphosph9, Mpi, Mpig6b, Mplkip, Mpnd, Mpp1,
Mpp2, Mpp3, Mpp4, Mppe1, Mpped1, Mpped2, Mprip, Mpst, Mpv17, Mpv17l, Mpv17l2, Mpz, Mpzl1, Mpzl3, Mras, Mre11a, Mrfap1, Mrgbp, Mrgpre, Mrgprf, Mrm2, Mrm3, Mroh1, Mroh2a, Mroh8,
Mrpl1, Mrpl10, Mrpl11, Mrpl12, Mrpl15, Mrpl17, Mrpl18, Mrpl2, Mrpl21, Mrpl22, Mrpl24, Mrpl27, Mrpl30, Mrpl32, Mrpl33, Mrpl34, Mrpl37, Mrpl38, Mrpl4, Mrpl40, Mrpl44, Mrpl45, Mrpl46, Mrpl48, Mrpl49,
Mrpl50, Mrpl52, Mrpl55, Mrpl58, Mrps10, Mrps11, Mrps12, Mrps15, Mrps16, Mrps17, Mrps18a, Mrps18b, Mrps22, Mrps24, Mrps25, Mrps26, Mrps27, Mrps30, Mrps5, Mrps7, Mrtfa, Mrtfb, Mrto4, Ms4a1, Msantd1,
Msc, Msh2, Msh3, Msh4, Msh5, Msh6, Msi2, Msl1, Msl3, Msmo1, Msrb3, Mst1r, Msto1, Msx1, Mt1, Mt2, Mta1, Mta2, Mta3, Mtap, Mtarc1, Mtarc2, Mtch1, Mtcl1, Mterf2,
Mterf3, Mtf2, Mtfmt, Mtfr1, Mtfr1l, Mtfr2, Mtg1, Mtg2, Mthfd1, Mthfd2l, Mthfr, Mthfsd, Mtif2, Mtif3, Mtmr11, Mtmr12, Mtmr14, Mtmr2, Mtmr3, Mtmr4, Mtmr6, Mtmr7, Mtnap1, Mto1, Mtres1,
Mtrf1l, Mtrr, Mtss1, Mtss2, Mttp, Mturn, Mtus1, Mtus2, Mtx2, Mtx3, Muc1, Muc2, Muc4, Mus81, Mustn1, Mutyh, Mvb12a, Mvp, Mx2, Mxd1, Mxd3, Mxd4, Mxra7, Myadm, Myadml2,
Mybl2, Mybpc2, Mybphl, Myc, Mycbp, Mycbp2, Mycn, Myef2, Myg1, Myh10, Myh11, Myh14, Myh7, Myh9, Myl12a, Myl12b, Myl4, Myl6, Myl6b, Myl9, Mylk, Mylk3, Mynn, Myo10, Myo15b,
Myo18a, Myo19, Myo1b, Myo1c, Myo1e, Myo1g, Myo1h, Myo3a, Myo5a, Myo5b, Myo6, Myo7a, Myo9b, Myom1, Mypop, Myrf, Myrip, Mysm1, Myzap, Mzt1, Mzt2, N4bp2, N4bp2l1, N4bp2l2, Naa12,
Naa15, Naa16, Naa30, Naa35, Naa38, Naa40, Naa50, Naa80, Nab1, Nab2, Nabp2, Nacc2, Nadk, Nadk2, Nae1, Naf1, Naga, Nagk, Nagpa, Nags, Nampt, Nanos1, Napa, Napb, Napepld,
Napg, Nars2, Nat2, Nat9, Natd1, Nav2, Nav3, Naxd, Naxe, Nbas, Nbea, Nbeal1, Nbl1, Nbn, Nbr1, Ncald, Ncaph, Ncbp1, Ncbp2, Ncbp2as2, Ncbp3, Ncdn, Nceh1, Nck1, Nckap1l,
Nckap5, Nckap5l, Nckipsd, Ncln, Ncoa2, Ncoa4, Ncoa6, Ncoa7, Ncor2, Ncs1, Ndc80, Nde1, Ndel1, Ndfip2, Ndor1, Ndrg1, Ndst3, Ndst4, Ndufa1, Ndufa10, Ndufa12, Ndufa7, Ndufa8, Ndufab1, Ndufaf1,
Ndufaf3, Ndufaf6, Ndufaf7, Ndufb10, Ndufb2, Ndufb3, Ndufb5, Ndufb7, Ndufb9, Ndufs1, Ndufs2, Ndufs6, Ndufs8, Ndufv1, Ndufv2, Ndufv3, Nebl, Necap1, Nectin1, Nectin2, Nedd4, Nedd4l, Nedd8, Nedd9, Nefh,
Nefl, Neil1, Neil3, Nek2, Nek6, Nek7, Nek8, Nelfa, Nemf, Nemp1, Nemp2, Nenf, Nes, Neu1, Neu2, Neu3, Neurl1a, Neurl4, Neurod1, Nexn, Nf2, Nfasc, Nfat5, Nfatc2, Nfatc2ip,
Nfe2l1, Nfe2l2, Nfia, Nfib, Nfic, Nfkb1, Nfkb2, Nfkbia, Nfkbib, Nfkbid, Nfkbil1, Nfkbiz, Nfrkb, Nfs1, Nfu1, Nfxl1, Nfya, Nfyb, Nfyc, Ngdn, Ngef, Nhlrc2, Nhlrc3, Nhp2, Nhsl1,
Niban2, Niban3, Nicn1, Nif3l1, Nifk, Ninj1, Ninj2, Nip7, Nipa2, Nipal2, Nipal3, Nipbl, Nipsnap2, Nipsnap3a, Nit1, Nit2, Nkain1, Nkain4, Nkapd1, Nkapl, Nkd2, Nkiras1, Nkiras2, Nkrf, Nktr,
Nkx1-1, Nkx2-2, Nle1, Nlgn2, Nlk, Nlrc3, Nlrc4, Nlrp3, Nlrx1, Nmbr, Nmd3, Nme4, Nme6, Nme7, Nmnat2, Nmt2, Nmu, Nnat, Nnmt, Nnt, Noa1, Noazfp, Nob1, Noc2l, Noc4l,
Noct, Nod1, Nod2, Nol10, Nol11, Nol12, Nol4l, Nol6, Nol8, Nolc1, Nomo1, Nop14, Nop53, Nop56, Nop58, Notch1, Notch3, Nova1, Nox4, Noxo1, Npas1, Npat, Npb, Npc1, Npcd,
Npdc1, Npffr1, Nphp3, Nphp4, Nphs2, Npl, Npnt, Nppb, Npr2, Nprl2, Nptx1, Nptxr, Npy1r, Nqo2, Nr1d1, Nr1d2, Nr1h2, Nr1h3, Nr2c1, Nr2c2, Nr2e1, Nr2f2, Nr2f6, Nr4a1, Nr4a2,
Nr4a3, Nr5a2, Nr6a1, Nradd, Nrarp, Nras, Nrbp1, Nrcam, Nrde2, Nrep, Nrf1, Nrg2, Nrg4, Nrip2, Nrm, Nrn1, Nrp2, Nrsn1, Nrtn, Nrxn1, Nrxn2, Nrxn3, Nsa2, Nsd2, Nsf,
Nsfl1c, Nsl1, Nsmaf, Nsmce1, Nsmce2, Nsmce3, Nsrp1, Nsun2, Nsun4, Nsun5, Nsun6, Nsun7, Nt5c, Nt5c3, Nt5dc1, Nt5dc2, Nt5e, Nt5m, Ntan1, Ntaq1, Ntf5, Nthl1, Ntn1, Ntn3, Ntpcr,
Nuak1, Nuak2, Nub1, Nubp1, Nubp2, Nucb1, Nucleolin, Nudc, Nudcd1, Nudcd2, Nudcd3, Nudt1, Nudt13, Nudt16, Nudt19, Nudt2, Nudt22, Nudt3, Nudt4, Nudt7, Nudt8, Nudt9, Nuf2, Nufip2, Nuggc,
Numb, Numbl, Nup107, Nup155, Nup160, Nup188, Nup205, Nup210, Nup214, Nup42, Nup54, Nup58, Nup85, Nup88, Nup93, Nupr2, Nus1, Nvl, Nwd1, Nxf1, Nxn, Nxpe3, Nyap1, Nynrin, Oard1,
Oas1b, Oas1c, Oas1f, Oas1g, Oaz1, Oaz2, Obi1, Obsl1, Ocel1, Ocln, Odaph, Odf2, Odr4, Oga, Ogdh, Ogdhl, Ogfod2, Ogfr, Ogg1, Ogn, Oit3, Ola1, Olfm1, Olfm2, Olfml2a,
Olfml3, Olr1, Opa1, Oplah, Opn1sw, Opn3, Optn, Or10aa1, Or13c7d, Or4f47, Or52z1, Or8g4, Or9g4, Orai1, Orc1, Orc2, Orc5, Orm1, Ormdl3, Os9, Osbp, Osbp2, Osbpl10, Osbpl1a, Osbpl2,
Osbpl3, Osbpl5, Osbpl9, Oscp1, Oser1, Osgep, Osgepl1, Osm, Osmr, Osr2, Ost4, Ostm1, Otos, Otp, Otub1, Otub2, Otud1, Otud3, Otud4, Otud5, Otud6b, Otud7a, Otulin, Otulinl, Otx1,
Ovca2, Ovgp1, Ovol1, Oxa1l, Oxld1, Oxr1, Oxsm, P2rx4, P2rx5, P2rx7, P2ry1, P2ry2, P3h1, P3h2, P3h4, P4ha2, P4hb, Pa2g4, Pabir1, Pabpc1, Pacrg, Pacs2, Pacsin3, Padi2, Padi4,
Paf1, Pafah1b1, Pafah1b2, Pafah1b3, Pafah2, Pag1, Pagr1a, Paics, Paip2b, Pak1, Pak1ip1, Pak3, Pak4, Pak6, Pakap, Pald1, Palld, Palm, Palm3, Pam, Pan2, Pan3, Pank1, Pank2, Pank3,
Panx1, Papln, Papolb, Papolg, Paqr3, Paqr4, Paqr5, Paqr6, Paqr8, Pard3, Pard3b, Pard6b, Park7, Parp10, Parp11, Parp14, Parp3, Parp4, Parp6, Parp8, Pars2, Parva, Parvb, Pask, Pate2,
Patj, Patl1, Patz1, Pax5, Paxbp1, Paxip1, Paxx, Pbdc1, Pbk, Pbrm1, Pbx3, Pbx4, Pcbp1, Pcbp2, Pcbp3, Pcca, Pccb, Pcdh15, Pcdh7, Pcdhgc3, Pced1a, Pced1b, Pcf11, Pcgf1, Pcgf2,
Pcgf6, Pcid2, Pcif1, Pcm1, Pcmt1, Pcmtd1, Pcna, Pcnp, Pcnt, Pcnx3, Pcnx4, Pcolce, Pcolce2, Pcp4, Pcsk2, Pcsk4, Pcsk7, Pcx, Pcyox1, Pcyt1a, Pcyt1b, Pdap1, Pdcd10, Pdcd11, Pdcd2,
Pdcd6, Pdcl3, Pde10a, Pde12, Pde1a, Pde1b, Pde4a, Pde4b, Pde4d, Pde6d, Pde7a, Pdf, Pdgfa, Pdgfra, Pdgfrb, Pdhb, Pdia3, Pdia6, Pdk1, Pdk4, Pdlim2, Pdlim5, Pdrg1, Pds5a, Pds5b,
Pdss1, Pdxdc1, Pdxk, Pdzd2, Pdzd4, Pdzd8, Pdzd9, Pdzk1ip1, Pdzrn3, Pdzrn4, Peak1, Pear1, Pecam1, Pef1, Peg10, Peli1, Peli2, Pelo, Pelp1, Pemt, Pepd, Pepf, Per1, Per2, Per3,
Perm1, Pes1, Pet100, Pet117, Pex1, Pex11b, Pex12, Pex16, Pex19, Pex26, Pex7, Pf4, Pfas, Pfdn4, Pfdn6, Pfkfb1, Pfkfb2, Pfkfb3, Pfkl, Pfkp, Pfn1, Pfn2, Pfn4, Pfpl, Pgam1,
Pgam5, Pgap1, Pgap4, Pgghg, Pgk1, Pgls, Pglyrp2, Pgm1, Pgm2l1, Pgm5, Pgp, Pgpep1, Pgr, Phactr3, Phactr4, Phb1, Phb2, Phc2, Pheta1, Pheta2, Phf1, Phf11, Phf12, Phf13, Phf14,
Phf19, Phf21a, Phf21b, Phf23, Phf7, Phgdh, Phip, Phka1, Phkb, Phkg2, Phlda1, Phlda3, Phldb1, Phldb3, Phlpp2, Phospho1, Phospho2, Phox2a, Phpt1, Phtf1, Phtf2, Phxr2, Phyhipl, Phykpl, Pi15,
Pi4k2a, Pi4ka, Pianp, Pias1, Pias3, Pias4, Picalm, Pidd1, Pierce2, Piezo2, Piga, Pigc, Pigh, Pigl, Pigm, Pign, Pigp, Pigq, Pigt, Pigu, Pigv, Pigw, Pigx, Pigz, Pih1d1,
Pih1d2, Pik3ap1, Pik3c3, Pik3cb, Pik3cd, Pik3cg, Pik3ip1, Pik3r1, Pik3r2, Pikfyve, Pim2, Pim3, Pimreg, Pin1, Pin4, Pinlyp, Pip4k2a, Pip4k2b, Pip4k2c, Pip4p1, Pip5k1a, Pip5k1b, Pip5kl1, Pipox, Pir,
Pisd, Pithd1, Pitpna, Pitpnc1, Pitpnm1, Pitpnm2, Pitrm1, Pitx2, Pitx3, Piwil4, Pja2, Pjvk, Pkd2, Pkd2l2, Pkdcc, Pkdrej, Pkib, Pkig, Pkm, Pkmyt1, Pkn1, Pkn2, Pkn3, Pkp3, Pkp4,
Pla1a, Pla2g12a, Pla2g4a, Pla2g6, Pla2r1, Plaa, Plaat1, Plaat5, Plac8, Plag1, Plagl2, Plat, Plau, Plb1, Plbd2, Plcb4, Plcd1, Plcd3, Plcg1, Plcl1, Plcl2, Plcxd1, Pld1, Pld2, Pld5,
Plec, Plek, Plek2, Plekha1, Plekha2, Plekha4, Plekha7, Plekha8, Plekhb2, Plekhf1, Plekhg2, Plekhg3, Plekhg4, Plekhg5, Plekhh3, Plekhm1, Plekhm3, Plekho2, Plgrkt, Plin2, Plin3, Plin4, Plin5, Plk2, Plk3,
Plk4, Plod1, Plod2, Plod3, Plpbp, Plpp2, Plpp4, Plppr3, Plppr4, Plrg1, Pls3, Plscr1, Plscr2, Pltp, Plxdc1, Plxna2, Plxna3, Plxna4, Plxnb1, Plxnb2, Plxnd1, Pmaip1, Pmel, Pmepa1, Pmf1,
Pmm1, Pmm2, Pmp2, Pmp22, Pmpca, Pmpcb, Pms1, Pms2, Pnisr, Pnkd, Pnkp, Pnma1, Pno1, Pnpla2, Pnpla8, Pnpo, Pnrc2, Poc1b, Poc5, Podn, Podnl1, Podxl2, Pofut1, Pofut2, Poglut1,
Poglut3, Pogz, Pola2, Polb, Pold2, Pold3, Pold4, Poldip3, Pole3, Pole4, Polg, Polg2, Polh, Poli, Polk, Poll, Polm, Polq, Polr1b, Polr1c, Polr1d, Polr1e, Polr1f, Polr1g, Polr1h,
Polr1has, Polr2a, Polr2b, Polr2e, Polr2g, Polr2h, Polr2i, Polr2m, Polr3c, Polr3d, Polr3e, Polr3h, Polrmt, Pom121, Pomgnt1, Pomk, Pomt1, Pomt2, Pop4, Popdc3, Por, Pot1a, Pot1b, Pou2f2, Pou6f1,
Ppa2, Ppan, Ppara, Ppard, Ppargc1a, Ppargc1b, Ppat, Ppbp, Ppcs, Ppdpf, Ppfia1, Ppfia3, Ppfia4, Ppfibp1, Pphln1, Ppia, Ppib, Ppie, Ppif, Ppig, Ppih, Ppil1, Ppil2, Ppil3, Ppil6,
Ppip5k1, Ppl, Ppm1b, Ppm1d, Ppm1e, Ppm1f, Ppm1h, Ppm1k, Ppox, Ppp1cb, Ppp1cc, Ppp1r10, Ppp1r11, Ppp1r12a, Ppp1r12b, Ppp1r12c, Ppp1r13b, Ppp1r13l, Ppp1r14b, Ppp1r15b, Ppp1r16a, Ppp1r16b, Ppp1r18, Ppp1r1a, Ppp1r1b,
Ppp1r21, Ppp1r35, Ppp1r3c, Ppp1r3d, Ppp1r3e, Ppp1r7, Ppp1r8, Ppp1r9a, Ppp2cb, Ppp2r2d, Ppp2r3c, Ppp2r3d, Ppp2r5e, Ppp3ca, Ppp3cb, Ppp3r1, Ppp4r1, Ppp4r2, Ppp4r3a, Ppp4r3b, Ppp6c, Ppp6r1, Pprc1, Ppt1, Ppt2,
Ppwd1, Pradc1, Prag1, Pramel12, Prc1, Prcc, Prcd, Prdm1, Prdm15, Prdm4, Prdm9, Prdx1, Prdx2, Prdx5, Prdx6, Prelid1, Prelid2, Prelid3a, Prep, Prepl, Prex1, Prex2, Prickle2, Prim1, Prim2,
Prima1, Prkaa1, Prkab1, Prkaca, Prkacb, Prkag2, Prkag3, Prkar1b, Prkar2a, Prkca, Prkcd, Prkcg, Prkci, Prkd2, Prkdc, Prkg1, Prkg2, Prkn, Prkrip1, Prkx, Prlr, Prmt5, Prmt7, Prnd, Prodh,
Prodh2, Prok1, Prorp, Prorsd1, Proser1, Proser2, Prox1, Prpf18, Prpf3, Prpf38a, Prpf40a, Prpf40b, Prpf4b, Prpf6, Prpf8, Prps1, Prps1l3, Prpsap1, Prpsap2, Prr11, Prr14, Prr14l, Prr5, Prrc2a, Prrc2b,
Prrg4, Prrt1, Prrt2, Prss3, Prss32, Prss36, Prss3l, Prtn3, Prune2, Prx, Psap, Psat1, Psd, Psd3, Psd4, Psen1, Psen2, Psg16, Psip1, Psma2, Psma6, Psma7, Psmb1, Psmb10, Psmb3,
Psmb5, Psmb8, Psmb9, Psmc1, Psmc2, Psmc3, Psmc4, Psmc5, Psmc6, Psmd1, Psmd11, Psmd12, Psmd3, Psmd5, Psmd8, Psme2, Psme3, Psme3ip1, Psme4, Psmf1, Pspc1, Psph, Psrc1, Pstpip2, Ptbp1,
Ptbp3, Ptcd1, Ptcd2, Ptch1, Ptdss2, Ptf1a, Ptger4, Ptges2, Ptges3, Ptges3l, Ptgfrn, Ptgr2, Ptgs1, Pth1r, Pthlh, Ptk2, Ptk2b, Ptma, Ptms, Ptov1, Ptp4a1, Ptp4a2, Ptp4a3, Ptpa, Ptpdc1,
Ptpn1, Ptpn11, Ptpn12, Ptpn14, Ptpn18, Ptpn2, Ptpn21, Ptpn22, Ptpn23, Ptpn3, Ptpn4, Ptpn6, Ptpn7, Ptpn9, Ptprd, Ptprf, Ptprg, Ptprj, Ptprk, Ptprn, Ptprn2, Ptprs, Ptpru, Ptrh1, Ptrhd1,
Pts, Pttg1ip, Puf60, Pum1, Pum2, Pum3, Pura, Purg, Pus1, Pus3, Pus7, Pusl1, Pvr, Pwp1, Pwwp2a, Pwwp2b, Pwwp3a, Pxdc1, Pxdn, Pxmp4, Pxn, Pycr2, Pycr3, Pygl, Pygm,
Pygo2, Pyroxd1, Pyurf, Qars1, Qpctl, Qrfp, Qrich1, Qsox1, Qsox2, Qtgal, Qtman, Qtrt2, R3hcc1l, R3hdm1, R3hdm2, R3hdm4, Rab10, Rab11a, Rab11b, Rab11fip2, Rab11fip4, Rab12, Rab13, Rab14, Rab15
